Disease: Human Granulocytic Anaplasmosis
Species: Homo sapiens
Database: DisGeNET, all sources
UMLS: C4476477
Class: Disease or Syndrome

Score below 0.1, mostly text-mined (11):
- HSPD1 (heat shock protein family D (Hsp60) member 1)
- CALR (calreticulin)
- CRP (C-reactive protein)
- IFNG (interferon gamma)
- CXCL8 (C-X-C motif chemokine ligand 8)
- IL10 (interleukin 10)
- CCL4 (C-C motif chemokine ligand 4)
- CCL20 (C-C motif chemokine ligand 20)
- NTN1 (netrin 1)
- CCL4L2 (C-C motif chemokine ligand 4 like 2)
- CCL4L1 (C-C motif chemokine ligand 4 like 1)
